Organism: Homo sapiens
Source: Enrichr library ChEA 2022
Set type: target genes near binding peaks of a transcription factor in ChIP experiments
Resource: https://maayanlab.cloud/chea3/

Genes (1573):
AARSD1, ABCA13, ABCB10, ABCC3, ABCD4, ABHD10, ABHD11, ABHD13, ACADL, ACBD6, ACER2, ACOT4, ACSBG1, ACSF2, ACSL1, ACSL3, ACSM1, ACSS2, ACSS3, ACTG1, ACTN1, ACTR10, ACTR3, ADAMTS16, ADAMTS18,
ADCK1, ADIPOQ, ADK, ADNP, ADPGK, AEBP2, AFAP1, AFF1, AFF4, AGA, AGAP4, AGAP5, AGXT2, AHCYL1, AHSG, AIFM2, AIMP1, AK2, AK3, AKAP1, AKAP14, AKAP6, AKAP9, AKR1A1, ALDH1A2,
ALG14, ALG5, ALOX12, ALPK1, AMPH, ANAPC13, ANAPC16, ANGEL2, ANGPTL5, ANKFN1, ANKLE2, ANKRD29, ANKRD31, ANKRD33B, ANKRD40, ANPEP, ANXA13, AP1AR, AP3B2, AP3M2, AP3S1, APAF1, APBA3, API5, APOBEC3F,
APOOL, APPBP2, AQP1, AQP11, AQP3, AQP8, ARG1, ARGFX, ARGLU1, ARHGAP28, ARHGAP6, ARHGEF18, ARHGEF19, ARL4D, ARL5C, ARMC1, ARMC7, ARMC9, ARMCX1, ARMCX4, ARNT2, ARPC2, ARSA, ART4, ASB10,
ASB11, ASF1B, ASMT, ASRGL1, ATAD2B, ATF1, ATF6B, ATG10, ATG2B, ATIC, ATL2, ATOH7, ATP11C, ATP13A3, ATP1A2, ATP1B1, ATP6V1H, ATP7A, AVEN, AVL9, AVPI1, AWAT1, AZGP1, B3GAT2, B4GALNT2,
B4GALT6, BAALC, BAD, BAG3, BATF, BAX, BBS10, BCAS1, BCAS2, BCCIP, BCKDHB, BCL11B, BCL2L13, BCL3, BCL7A, BCL7B, BDH1, BEND3, BEND4, BEND7, BFSP1, BHLHE40, BIN1, BIRC3, BIRC5,
BMF, BMP7, BNC1, BPTF, BRI3BP, BTD, BTG2, BTLA, BTNL8, BZW2, C2CD4C, C4BPA, C5, C9, CA10, CA4, CABP2, CACNA1B, CACNA1C, CACNB1, CACNG1, CACNG2, CACNG4, CACNG6, CACYBP,
CALM3, CALML5, CAMK2G, CASP8, CASS4, CBFA2T2, CBFA2T3, CBLB, CBLN4, CBR4, CBX1, CC2D1B, CCDC144A, CCDC158, CCDC3, CCDC43, CCDC63, CCDC86, CCL15, CCL21, CCL27, CCL4, CCNI, CCR4, CCT6B,
CD14, CD1B, CD200R1, CD24, CD55, CD7, CDAN1, CDC25A, CDC27, CDC42BPA, CDC42EP4, CDC73, CDCA3, CDCA8, CDCP1, CDH10, CDH17, CDH7, CDHR3, CDK17, CDK5R1, CDK5R2, CDK5RAP1, CDKN2AIP, CDON,
CDYL2, CEACAM20, CEACAM6, CEBPB, CEBPG, CELA2B, CELF2, CEP68, CES3, CFL2, CHAD, CHCHD6, CHD9, CHFR, CHI3L1, CHML, CHPT1, CHRD, CHRNB1, CHST11, CITED1, CITED2, CIZ1, CKMT2, CLDN3,
CLDN7, CLEC18A, CLEC3A, CLEC3B, CLEC4A, CLK3, CLK4, CLN3, CLSTN1, CLSTN2, CLTC, CLTCL1, CMA1, CMTM8, CNFN, CNOT2, CNST, COBL, COG7, COL13A1, COL1A2, COL23A1, COLEC12, COMMD2, COMMD7,
COMTD1, CORO1A, COX11, COX7A1, CPA1, CPAMD8, CPNE1, CPSF6, CRABP1, CRAT, CRB2, CRB3, CREB1, CRIP2, CRLS1, CROCC, CRP, CRX, CRYBB2, CRYL1, CSE1L, CSF3, CSGALNACT1, CSK, CSMD3,
CSNK1A1, CSNK1D, CST3, CST7, CST8, CSTF2T, CT47B1, CTCF, CTCFL, CTDSP2, CTH, CTHRC1, CTRC, CTSD, CTSH, CTSK, CUEDC1, CUL5, CUX1, CWF19L2, CXCL17, CYB5B, CYB5R5, CYP11A1, CYP1B1,
CYP24A1, CYP27C1, CYP3A43, CYP4F8, CYP7A1, CYP7B1, DAB2, DAGLB, DCAF11, DCAKD, DCD, DCK, DCST2, DCUN1D1, DDHD2, DDI2, DDIT4, DDO, DDX17, DDX27, DDX47, DDX52, DDX6, DEFB104B, DEFB105A,
DEFB115, DEK, DENND1B, DET1, DGCR6, DHCR24, DHDDS, DHRS7, DHX32, DHX34, DHX37, DIAPH1, DIO2, DLG1, DLG3, DLG5, DLX4, DMRT1, DNAH12, DNAH14, DNAJA1, DNAJB13, DNAJB7, DNAJC13, DNAJC5B,
DNASE1, DNER, DNMT1, DNMT3A, DOC2B, DOCK9, DOK5, DPP6, DPP9, DPYSL3, DUS4L, DUSP1, DUSP2, DYNLRB1, E2F3, E2F6, EBAG9, EDEM1, EEF1A1, EEF2K, EEIG2, EFHC1, EFHD1, EFNA1, EFNA3,
EGFLAM, EHD2, EHF, EIF1AY, EIF2A, EIF3B, EIF3J, EIF4A2, EIF4EBP3, EIF5AL1, ELAVL3, ELL, ELMO1, EMP1, ENGASE, ENPP3, ENPP5, ENPP7, ENSA, ENTHD1, ENTPD1, ENTPD6, EP300, EPHA6, EPHB1,
EPHB2, EPHB6, EPHX2, EPPK1, EPS15L1, ERF, ERGIC1, ERLIN2, ESCO1, ESCO2, ESF1, ESRP1, ETV6, EVPLL, EXO1, EXOSC10, EXT1, FABP6, FADD, FAM110A, FAM111A, FAM120B, FAM168A, FAM169A, FAM171A1,
FAM180A, FAM184A, FAM20A, FAM24A, FAM47B, FAM53A, FAM8A1, FAM9A, FANCA, FANCG, FANK1, FAP, FASN, FBLN7, FBP2, FBXO30, FBXO32, FCHSD2, FGF1, FGF19, FGF23, FGFR1, FHAD1, FIGNL2, FKBP1A,
FLNB, FLOT2, FMR1, FOLR3, FOXD3, FOXJ2, FOXK1, FRG1, FRG2, FRMD3, FRMD6, FRZB, FTO, FUBP1, FUNDC2, FXYD2, FXYD5, FZD10, G3BP1, G6PC3, GALNT11, GAS7, GATAD2B, GCC2, GCNT1,
GDF7, GET4, GGTLC2, GHRH, GIGYF1, GIMAP1, GIMAP4, GIMAP6, GIMAP7, GINS4, GIPC3, GJA1, GLB1L3, GLG1, GLT8D1, GLT8D2, GML, GNA12, GNA14, GNAI1, GNB1, GNG13, GNG4, GNS, GOLGA6C,
GOLGA6D, GOSR1, GOSR2, GPC4, GPLD1, GPR107, GPR141, GPR151, GPR153, GPR176, GPR179, GPR18, GPR22, GPR83, GPR84, GPRC5D, GRAMD1A, GRB2, GRB7, GREB1, GRHL2, GRP, GRTP1, GSDMB, GSK3A,
GSPT1, GSTP1, GSTZ1, GTF2A1L, GTF2E1, GTF2E2, GTF2F2, GTF2I, GTF2IRD1, GTSE1, GYG2, GZMA, GZMB, HAO1, HCST, HDAC11, HEATR6, HECW2, HELZ, HERC4, HERC5, HES1, HEXIM2, HFM1, HIBADH,
HIP1R, HLA-DQB1, HMGB3, HMGCLL1, HMGN2, HMGN3, HMOX1, HMX1, HOMEZ, HOXA3, HOXB1, HOXB3, HOXB9, HOXC13, HS3ST1, HS3ST4, HS3ST5, HS6ST2, HSD17B12, HSD17B13, HSDL2, HSP90AB1, HSPA4, HSPB1, HTR1A,
HTR3C, HTR5A, HVCN1, IAH1, ID1, IER2, IER3, IER5, IFFO2, IFNAR1, IFT122, IFT81, IGFBP4, IGFBPL1, IGSF10, IGSF6, IHH, IKBKE, IL10RA, IL12A, IL12RB2, IL15, IL18, IL1R2, IL34,
IL4R, ING3, INO80, INSM1, IPCEF1, IPPK, IQGAP2, IRAK2, IRF2BP2, IRX3, IRX4, ISCA2, ITGB1BP1, ITGB3, ITGB8, ITLN2, ITM2C, ITPA, ITPKA, ITPR2, ITPRIPL2, JAG1, JARID2, JAZF1, JDP2,
JRKL, KANK2, KAT2B, KBTBD11, KCNA5, KCNA6, KCNC3, KCNE3, KCNIP1, KCNIP3, KCNJ14, KCNMB3, KCNQ4, KCNT2, KCTD1, KCTD15, KCTD4, KDM5D, KIAA2013, KIF13A, KIF27, KIF2A, KIF3C, KIN, KLF14,
KLF2, KLHDC4, KLHL15, KLHL18, KLHL35, KLK12, KPNA3, KPNA5, KPNB1, KREMEN1, KRT15, KRT18, KRT19, KRT37, KRT39, KRTAP1-5, L1CAM, L1TD1, L3MBTL2, LAMC1, LAMC2, LAMP2, LARP1B, LASP1, LATS1,
LBH, LCN1, LDHA, LDHAL6A, LHB, LINS1, LITAF, LMAN2L, LMLN, LMO1, LNP1, LOC391322, LONP2, LPIN2, LPL, LRGUK, LRP1, LRP6, LRRC10B, LRRC31, LRRC37A2, LRRC41, LRRC4B, LRRC59, LRRTM2,
LSM12, LSM14A, LTBP1, LTBP4, LTC4S, LUC7L3, LY6H, LYZL6, MACROD1, MAEA, MAF1, MAGEB10, MAGEB2, MAGED1, MAGEF1, MAK, MAL2, MAN2B1, MANBAL, MAP1LC3B, MAP2K2, MAP3K2, MBIP, MBTPS1, MCCC1,
MDM2, MECP2, MED12L, MED13, MED18, MED24, MED28, METTL2B, METTL9, MFN1, MFSD2B, MIA2, MIER2, MIF4GD, MITF, MKLN1, MKNK1, MKRN2, MLLT6, MLPH, MLXIPL, MMD, MMP10, MMP15, MMP20,
MMP24, MMS19, MOGAT2, MOS, MPHOSPH6, MPND, MPZL1, MRGPRD, MRPL28, MRPS16, MRPS9, MS4A1, MS4A7, MSC, MSH3, MSH4, MSH6, MSN, MTA1, MTA3, MTDH, MTHFD2, MTIF2, MTIF3, MTNR1A,
MTOR, MTX2, MUC4, MXRA7, MYBL2, MYEOV, MYL12B, MYO18B, MYO1G, MYO6, MYOF, NAA20, NAA25, NAALADL2, NAB2, NADK, NAT2, NAV2, NCBP2, NCCRP1, NCOA3, NCOA5, NCOA6, NCOA7, NCR2,
NDRG3, NDUFAB1, NDUFB11, NDUFB8, NDUFS7, NDUFS8, NELL1, NEUROD2, NF1, NFIC, NFIL3, NFKB2, NFKBIA, NFKBIB, NFYB, NGFR, NID1, NIPA2, NIPAL2, NIPAL4, NIPBL, NIPSNAP3B, NKTR, NKX1-2, NKX2-2,
NKX6-2, NLRC5, NLRP11, NLRP12, NLRP7, NMD3, NOG, NOL10, NOM1, NOTCH2, NOX4, NPAS3, NPEPPS, NPM1, NPVF, NRBF2, NRG4, NSMCE2, NT5C2, NUDCD3, NUF2, NUP133, NUP155, NXPH3, OAZ2,
OBP2A, OBSL1, OC90, ODC1, OGDH, OLFML1, OLFML2B, OPA1, OPRD1, OR10G3, OR10H5, OR10P1, OR11H1, OR1K1, OR1L1, OR2A7, OR2G6, OR2S2, OR2T12, OR2Z1, OR4C15, OR4F21, OR4Q3, OR5B17, OR5H15,
OR5K1, OR6F1, OSBP2, OSGEP, OTOA, OTOP1, OTUD1, OTX1, OXCT1, P2RX4, P2RY2, P4HA3, PACSIN3, PADI2, PAIP2, PARD6B, PBK, PBX1, PCBD1, PCBD2, PCCA, PCDHB2, PCGF6, PCP4, PCTP,
PDCD11, PDCD5, PDCD6, PDE1A, PDE2A, PDE6A, PDE9A, PDGFRL, PDHA1, PDK2, PDLIM4, PDPR, PEF1, PEX26, PEX5L, PEX6, PF4, PFN2, PGPEP1, PHACTR2, PHACTR4, PHAX, PHF14, PHIP, PHKA2,
PHLPP2, PHOSPHO1, PHTF2, PI4KB, PIGU, PIK3CA, PIK3R2, PIP4K2A, PIP4K2B, PIP4K2C, PISD, PITPNM2, PIWIL2, PKIA, PKIG, PKNOX1, PKP2, PLA2G2C, PLAC1, PLBD2, PLCB1, PLCG1, PLCH1, PLD1, PLEKHA4,
PLEKHA6, PLEKHB1, PLEKHB2, PLEKHF1, PLEKHF2, PLEKHN1, PLIN2, PLK3, PLXDC1, PLXNA2, PLXNA4, PMEPA1, PMM2, PNMA1, PNPT1, POFUT1, POLE2, POLI, POLR1B, POLR2D, POLR3G, POM121, POM121L12, POMC, PON3,
POU5F1B, POU6F1, PPARGC1A, PPFIBP1, PPIA, PPIAL4E, PPIH, PPIL4, PPM1B, PPP1R14D, PPP1R7, PPP1R9B, PPP2R1B, PRCC, PRDM7, PRELP, PRG3, PRKAR1A, PRKD1, PRLR, PROCA1, PROCR, PRR13, PRR15L, PRRC1,
PRSS1, PRSS27, PSEN1, PSMA4, PSMB3, PSMC3IP, PSME4, PTCHD1, PTGES3, PTGIS, PTH2R, PTHLH, PTPN1, PTPRM, PTRH2, PUS7, PXMP4, PYGB, PYROXD1, QDPR, QPCTL, QRFPR, QRICH1, QRICH2, QSOX2,
RAB11FIP4, RAB1A, RAB22A, RAB2B, RAB40B, RAB6B, RAB6C, RAB8B, RABEP1, RABGAP1, RABGEF1, RAD23B, RAD51, RAD54B, RALGAPA1, RALGAPA2, RANBP9, RANGRF, RAPH1, RARB, RARG, RARS2, RASAL2, RASGEF1A, RBL2,
RBM23, RBM43, RBM44, RBM4B, RBMX, RBP7, RCBTB1, REPS2, REST, REV1, RGPD3, RGS8, RHOD, RIMS4, RIOK1, RIPK2, RIPK4, RLBP1, RMND1, RNASE2, RNASE3, RNASEH1, RNF11, RNF115, RNF125,
RNF141, RNF148, RNF168, RNF187, RNF19A, RNF19B, RNF34, RNF4, ROGDI, ROR2, ROS1, RPF2, RPL11, RPL31, RPL9, RPLP0, RPS10, RPS6KA5, RREB1, RRM1, RRM2, RRP8, RSAD1, RSBN1L, RSL1D1,
RTKN2, RUFY1, RXRG, RYK, S100G, S1PR2, S1PR3, SAA1, SACK1A, SARS2, SASH1, SAT1, SAXO6, SCAMP4, SCAMP5, SCARB1, SCARF2, SCGB1D2, SCGB3A1, SCN1B, SCNN1G, SCRN1, SCYL3, SDC2, SDCCAG8,
SDHB, SEC24A, SEC61A2, SELL, SELP, SELPLG, SEMA3C, SEMA3F, SEMA5A, SEMA6B, SEPHS1, SERINC4, SERP1, SERPINB12, SERPINE1, SESN2, SETDB1, SETX, SFTA2, SFTPB, SGSM3, SH2D3C, SH2D5, SH3BGRL2, SH3TC2,
SHANK1, SHB, SHC1, SHF, SHISA2, SHOX, SIAH1, SIDT1, SIN3A, SIRAL1, SIRT2, SKA1, SKA2, SKAP1, SKP1, SLAMF1, SLC14A1, SLC15A1, SLC15A3, SLC16A6, SLC23A2, SLC25A13, SLC25A17, SLC25A18, SLC25A24,
SLC25A33, SLC25A37, SLC26A7, SLC29A2, SLC29A3, SLC2A10, SLC2A3, SLC2A5, SLC35A4, SLC35F5, SLC36A1, SLC36A4, SLC38A11, SLC38A12, SLC39A2, SLC3A1, SLC44A1, SLC44A2, SLC6A17, SLC7A14, SLC8A2, SLCO2B1, SLCO5A1, SLTM, SMG1,
SMO, SMU1, SNAI1, SNAP23, SNED1, SNN, SNRPB, SNRPF, SNRPN, SNTA1, SNW1, SNX2, SOCS5, SOCS7, SOS2, SPACA4, SPANXN5, SPARC, SPATA20, SPDYE6, SPEN, SPINK7, SPO11, SPOCK3, SPPL3,
SPRY4, SPTY2D1, SPZ1, SRBD1, SRCIN1, SRRM4, SRRM5, SSR2, SSU72, SSX5, ST14, ST3GAL2, ST6GALNAC3, ST8SIA2, ST8SIA6, STARD9, STIM2, STIP1, STK11, STK31, STK32B, STK38L, STK4, STOX1, STX10,
STXBP3, STYK1, SUB1, SUFU, SULF2, SULT1C4, SULT2B1, SUMF2, SUMO2, SUPT7L, SVEP1, SVIL, SYCP3, SYNE2, SYNJ2, SYNM, SYVN1, TAB2, TAB3, TAF1B, TANC1, TANK, TAS1R3, TAS2R39, TAT,
TBC1D10B, TBC1D3B, TBC1D3C, TBC1D3F, TBC1D3H, TBC1D4, TBC1D8, TBL1X, TBL1XR1, TBX15, TBX4, TCEA1, TCEA3, TCERG1, TCF3, TCF7, TCN1, TEKTL1, TERT, TESC, TFAP2C, TFAP4, TFF2, TFRC, TGFB3,
TGM3, TGM4, TGM7, THADA, THAP1, THG1L, THRAP3, THRB, TIGIT, TIMCC, TIMM44, TJP3, TLE3, TLE6, TM4SF18, TM4SF19, TM4SF4, TMC3, TMCO1, TMED3, TMEM106B, TMEM106C, TMEM121, TMEM156, TMEM164,
TMEM207, TMEM214, TMEM232, TMEM26, TMEM38A, TMEM41B, TMEM45B, TMEM50A, TMEM50B, TMEM51, TMEM60, TMEM63A, TMEM71, TMEM81, TMEM92, TMIGD1, TMOD1, TMOD3, TMPRSS4, TMPRSS9, TMX3, TNFAIP2, TNFSF14, TNFSF4, TNK2,
TNRC6B, TOB2, TOE1, TOM1L1, TP53, TP53INP2, TP53TG3, TP63, TPCN1, TPD52, TPST1, TPTE, TPTE2, TPX2, TRAF5, TRIM25, TRIM27, TRIM41, TRIM5, TRIM55, TRIM56, TRIM9, TRMT2B, TRNT1, TRPM1,
TRPS1, TRUB1, TRUB2, TSC1, TSHZ3, TSLIG1, TSLIG3A, TSPAN12, TSPYL2, TSR2, TTC33, TTC39A, TTC39B, TTLL6, TTLL7, TUB, TUBA1B, TUBG1, TUBGCP5, TUBGCP6, TUSC3, TYW1, U2AF1, UBC, UBE2B,
UBE2G1, UBE2N, UBE2Q2, UBE2QL1, UBE2Z, UBE3A, UBE4B, UBXN10, UBXN8, UCHL3, UCK2, UCMA, UCP2, UGDH, UNC5CL, UQCR10, URB2, USP1, USP12, USP13, USP18, USP26, USP32, USP36, USP42,
USP43, USP46, USP54, USP7, UTRN, VAC14, VAPB, VAX1, VAX2, VCF2, VCP, VCX3A, VCX3B, VDAC2, VEPH1, VEZF1, VGLL3, VMA22, VN1R5, VPS11, VPS13B, VPS13D, VPS28, VPS29, VPS33A,
VPS37C, VSTM2B, VSX1, VSX2, VWCE, WASF2, WDFY4, WDR19, WDR41, WDR87, WEE1, WNT4, WNT8A, WTIP, WWP1, XAB2, XBP1, XCL1, XIRP1, XKR5, XKR6, XYLT2, YIF1B, YIPF2, YTHDF2,
YWHAB, YWHAE, ZBED2, ZBED5, ZBTB24, ZBTB37, ZBTB46, ZBTB8A, ZBTB9, ZC3H12B, ZC3H12D, ZCCHC7, ZDHHC9, ZER1, ZFP14, ZFYVE1, ZFYVE26, ZMYM4, ZMYND8, ZNF12, ZNF212, ZNF217, ZNF227, ZNF229, ZNF232,
ZNF253, ZNF264, ZNF292, ZNF30, ZNF33B, ZNF347, ZNF354A, ZNF365, ZNF395, ZNF404, ZNF41, ZNF43, ZNF436, ZNF469, ZNF485, ZNF487, ZNF492, ZNF518B, ZNF541, ZNF544, ZNF546, ZNF559, ZNF560, ZNF561, ZNF573,
ZNF592, ZNF594, ZNF595, ZNF605, ZNF621, ZNF629, ZNF639, ZNF675, ZNF676, ZNF709, ZNF710, ZNF713, ZNF75A, ZNF770, ZNF776, ZNF83, ZNF846, ZNF853, ZNHIT3, ZNRF4, ZP4, ZRSR2, ZWINT

Gene set: HOXB7 26014856 ChIP-Seq BT474 Human
Study: PMID:26014856
